microRNA set: branching morphogenesis of an epithelial tube (GO:0048754)
Species: Homo sapiens
Database: miEAA, GO Annotations indirect mature

microRNAs (260):
hsa-let-7a-5p, hsa-let-7b-5p, hsa-let-7i-5p, hsa-miR-1-3p, hsa-miR-1-5p, hsa-miR-101-3p, hsa-miR-1207-5p, hsa-miR-122-5p, hsa-miR-1233-5p, hsa-miR-1234-3p, hsa-miR-1236-3p, hsa-miR-124-3p, hsa-miR-1257, hsa-miR-1262, hsa-miR-127-5p, hsa-miR-128-3p, hsa-miR-1283, hsa-miR-1292-3p, hsa-miR-1296-3p, hsa-miR-1303, hsa-miR-1305, hsa-miR-130a-3p, hsa-miR-133b, hsa-miR-137-3p, hsa-miR-139-5p,
hsa-miR-144-3p, hsa-miR-144-5p, hsa-miR-1471, hsa-miR-147a, hsa-miR-148a-3p, hsa-miR-155-5p, hsa-miR-185-5p, hsa-miR-186-3p, hsa-miR-1909-3p, hsa-miR-1913, hsa-miR-1915-5p, hsa-miR-192-5p, hsa-miR-198, hsa-miR-199a-3p, hsa-miR-200b-3p, hsa-miR-200c-3p, hsa-miR-206, hsa-miR-208a-5p, hsa-miR-208b-5p, hsa-miR-20a-5p, hsa-miR-2115-5p, hsa-miR-215-5p, hsa-miR-216a-3p, hsa-miR-216a-5p, hsa-miR-216b-5p,
hsa-miR-218-5p, hsa-miR-221-3p, hsa-miR-223-5p, hsa-miR-2277-3p, hsa-miR-23b-3p, hsa-miR-2682-3p, hsa-miR-26b-5p, hsa-miR-27a-3p, hsa-miR-27b-3p, hsa-miR-297, hsa-miR-30a-5p, hsa-miR-30c-5p, hsa-miR-31-5p, hsa-miR-3133, hsa-miR-3170, hsa-miR-3192-5p, hsa-miR-320a-3p, hsa-miR-324-3p, hsa-miR-324-5p, hsa-miR-330-3p, hsa-miR-335-3p, hsa-miR-335-5p, hsa-miR-340-5p, hsa-miR-342-5p, hsa-miR-34a-3p,
hsa-miR-34a-5p, hsa-miR-34b-3p, hsa-miR-34b-5p, hsa-miR-34c-5p, hsa-miR-3620-3p, hsa-miR-3650, hsa-miR-3667-3p, hsa-miR-3671, hsa-miR-3681-3p, hsa-miR-377-3p, hsa-miR-378b, hsa-miR-3914, hsa-miR-3977, hsa-miR-409-3p, hsa-miR-410-3p, hsa-miR-412-3p, hsa-miR-423-5p, hsa-miR-425-5p, hsa-miR-4260, hsa-miR-4270, hsa-miR-4278, hsa-miR-429, hsa-miR-4292, hsa-miR-4300, hsa-miR-4306,
hsa-miR-4313, hsa-miR-4323, hsa-miR-433-3p, hsa-miR-4421, hsa-miR-4441, hsa-miR-4455, hsa-miR-4462, hsa-miR-4464, hsa-miR-4467, hsa-miR-4482-3p, hsa-miR-449a, hsa-miR-449b-5p, hsa-miR-449c-5p, hsa-miR-4506, hsa-miR-450a-2-3p, hsa-miR-451a, hsa-miR-4643, hsa-miR-4644, hsa-miR-4651, hsa-miR-466, hsa-miR-4664-5p, hsa-miR-4688, hsa-miR-4691-5p, hsa-miR-4700-3p, hsa-miR-4701-3p,
hsa-miR-4704-3p, hsa-miR-4705, hsa-miR-4727-3p, hsa-miR-4744, hsa-miR-4748, hsa-miR-4762-5p, hsa-miR-4763-3p, hsa-miR-4768-5p, hsa-miR-4781-3p, hsa-miR-4787-5p, hsa-miR-4789-3p, hsa-miR-484, hsa-miR-486-3p, hsa-miR-502-5p, hsa-miR-504-5p, hsa-miR-511-5p, hsa-miR-516a-3p, hsa-miR-516b-3p, hsa-miR-5192, hsa-miR-520d-5p, hsa-miR-524-5p, hsa-miR-541-3p, hsa-miR-545-5p, hsa-miR-548a-5p, hsa-miR-548ab,
hsa-miR-548ad-5p, hsa-miR-548ae-5p, hsa-miR-548ak, hsa-miR-548am-5p, hsa-miR-548ap-5p, hsa-miR-548aq-5p, hsa-miR-548ar-5p, hsa-miR-548as-5p, hsa-miR-548au-5p, hsa-miR-548ay-5p, hsa-miR-548az-5p, hsa-miR-548b-5p, hsa-miR-548bb-5p, hsa-miR-548c-3p, hsa-miR-548c-5p, hsa-miR-548d-5p, hsa-miR-548h-5p, hsa-miR-548i, hsa-miR-548j-5p, hsa-miR-548o-5p, hsa-miR-548t-5p, hsa-miR-548w, hsa-miR-548y, hsa-miR-552-5p, hsa-miR-5572,
hsa-miR-559, hsa-miR-5591-5p, hsa-miR-562, hsa-miR-567, hsa-miR-5699-3p, hsa-miR-574-5p, hsa-miR-595, hsa-miR-607, hsa-miR-608, hsa-miR-6085, hsa-miR-6090, hsa-miR-6132, hsa-miR-615-3p, hsa-miR-617, hsa-miR-6504-3p, hsa-miR-6505-3p, hsa-miR-6515-3p, hsa-miR-654-5p, hsa-miR-6721-5p, hsa-miR-6722-3p, hsa-miR-6726-5p, hsa-miR-6730-3p, hsa-miR-6736-5p, hsa-miR-6737-5p, hsa-miR-6740-5p,
hsa-miR-6743-5p, hsa-miR-6747-5p, hsa-miR-6748-3p, hsa-miR-6749-3p, hsa-miR-6754-5p, hsa-miR-6769a-5p, hsa-miR-6769b-5p, hsa-miR-6770-3p, hsa-miR-6777-3p, hsa-miR-6778-5p, hsa-miR-6781-3p, hsa-miR-6789-5p, hsa-miR-6791-5p, hsa-miR-6792-3p, hsa-miR-6793-3p, hsa-miR-6809-3p, hsa-miR-6812-5p, hsa-miR-6813-5p, hsa-miR-6817-3p, hsa-miR-6818-5p, hsa-miR-6819-3p, hsa-miR-6819-5p, hsa-miR-6820-5p, hsa-miR-6824-5p, hsa-miR-6826-5p,
hsa-miR-6827-5p, hsa-miR-6830-3p, hsa-miR-6833-3p, hsa-miR-6836-5p, hsa-miR-6841-3p, hsa-miR-6855-5p, hsa-miR-6867-5p, hsa-miR-6873-3p, hsa-miR-6877-3p, hsa-miR-6882-3p, hsa-miR-6887-3p, hsa-miR-7-5p, hsa-miR-7107-5p, hsa-miR-7108-3p, hsa-miR-7110-3p, hsa-miR-7151-3p, hsa-miR-7152-5p, hsa-miR-7162-5p, hsa-miR-7515, hsa-miR-759, hsa-miR-7705, hsa-miR-802, hsa-miR-8065, hsa-miR-8084, hsa-miR-8485,
hsa-miR-888-3p, hsa-miR-891b, hsa-miR-892c-3p, hsa-miR-892c-5p, hsa-miR-9-3p, hsa-miR-920, hsa-miR-92a-2-5p, hsa-miR-92a-3p, hsa-miR-95-5p, hsa-miR-98-5p
